TG(14:1(9Z)/18:1(9Z)/20:3n6)
Homo sapiens, Harmonizome dataset HMDB Metabolites of Enzymes

Link: http://www.hmdb.ca/metabolites/HMDB47965
Set type: metabolite
Association: protein-metabolite associations by manual literature curation
Measurement: association by literature curation

Genes (34):
APOC3, APOB, MOGAT1, APOA4, APOA1, LIPC, CEL, P4HB, PNLIPRP1, CPT1B, LIPG, CETP, MOGAT2, LIPA, APOE, CD36, DGAT2, PNLIP, PNPLA4, LIPF, MTTP, SLC27A1, LIPE, LPL, PNLIPRP2,
MGLL, CES1, PLB1, CPT1A, CPT2, MOGAT3, APOA5, DGAT1, PNPLA3
